microRNA set: GO0050321 tau protein kinase activity
Species: Homo sapiens
Database: miEAA, miRWalk GO mature

microRNAs (29):
- hsa-let-7b-5p
- hsa-let-7c-5p
- hsa-miR-122-5p
- hsa-miR-128-3p
- hsa-miR-130b-3p
- hsa-miR-138-5p
- hsa-miR-148b-3p
- hsa-miR-149-5p
- hsa-miR-155-5p
- hsa-miR-193b-3p
- hsa-miR-19b-3p
- hsa-miR-26a-5p
- hsa-miR-26b-5p
- hsa-miR-29b-3p
- hsa-miR-30a-5p
- hsa-miR-30c-5p
- hsa-miR-30e-5p
- hsa-miR-320a-3p
- hsa-miR-335-5p
- hsa-miR-339-5p
- hsa-miR-425-5p
- hsa-miR-590-3p
- hsa-miR-615-3p
- hsa-miR-652-3p
- hsa-miR-744-5p
- hsa-miR-877-3p
- hsa-miR-92a-3p
- hsa-miR-93-5p
- hsa-miR-99a-5p
